TETRAHYDROPAPAVERINE
Homo sapiens, Probes & Drugs

Targets (9):
- ADRA1A (adrenoceptor alpha 1A): biochemical pActivity 5.0
- ADRA1B (adrenoceptor alpha 1B): biochemical pActivity 5.0
- ADRA1D (adrenoceptor alpha 1D): biochemical pActivity 5.0
- ADRA2A (adrenoceptor alpha 2A): biochemical pActivity 5.0
- ADRA2B (adrenoceptor alpha 2B): biochemical pActivity 5.0
- ADRA2C (adrenoceptor alpha 2C): biochemical pActivity 5.0
- ADRB1 (adrenoceptor beta 1): biochemical pActivity 6.0
- ADRB2 (adrenoceptor beta 2): biochemical pActivity 6.0
- ADRB3 (adrenoceptor beta 3): biochemical pActivity 6.0
